Organism: Macaca mulatta
Source: Gene Ontology annotations
Aspect: biological process
Evidence codes: IEA electronic annotation

Genes annotated directly: involved in, IEA (4):
RELA, NFKB1, SLC30A10, PRKCD

Further genes annotated to more specific terms (12):
- CA2 (carbonic anhydrase 2)
- MAS1 (MAS1 proto-oncogene, G protein-coupled receptor)
- AGT (angiotensinogen)
- SRC (SRC proto-oncogene, non-receptor tyrosine kinase)
- AGTRAP (angiotensin II receptor associated protein)
- PLA2G2A (phospholipase A2 group IIA)
- CAMK2A (calcium/calmodulin dependent protein kinase II alpha)
- AHCYL1 (adenosylhomocysteinase like 1)
- ACE (angiotensin I converting enzyme)
- AGTR2 (angiotensin II receptor type 2)
- AGTR1 (angiotensin II receptor type 1)
- ACTN2 (actinin alpha 2)

GO term: cellular response to angiotensin
Any process that results in a change in state or activity of a cell (in terms of movement, secretion, enzyme production, gene expression, etc.) as a result of an angiotensin stimulus. Angiotensin is any of three physiologically active peptides (angiotensin II, III, or IV) processed from angiotensinogen.
Identifier: GO:1904385
Parent terms: is a cellular response to peptide hormone stimulus; is a response to angiotensin
Child terms with annotated genes: angiotensin-activated signaling pathway (12)
